Organism: Mus musculus
Source: miEAA, miRWalk GO mature

microRNAs (1):
mmu-miR-541-5p

microRNA set: GO0001842 neural fold formation
